Set: NCAM1 -> CREB/ELK/SRF/MYC Signaling
Species: Homo sapiens
Database: Enrichr library Elsevier Pathway Collection
Set type: genes taking part in a curated pathway
Resource: http://www.transgene.ru/disease-pathways/

Genes (15):
- CREB1 (cAMP responsive element binding protein 1)
- ELK1 (ETS transcription factor ELK1)
- ELK4 (ETS transcription factor ELK4)
- FYN (FYN proto-oncogene, Src family tyrosine kinase)
- GRB2 (growth factor receptor bound protein 2)
- MAP2K1 (mitogen-activated protein kinase kinase 1)
- MAP2K2 (mitogen-activated protein kinase kinase 2)
- MAPK1 (mitogen-activated protein kinase 1)
- MAPK3 (mitogen-activated protein kinase 3)
- MYC (MYC proto-oncogene, bHLH transcription factor)
- NCAM1 (neural cell adhesion molecule 1)
- PTK2 (protein tyrosine kinase 2)
- RAF1 (Raf-1 proto-oncogene, serine/threonine kinase)
- SOS1 (SOS Ras/Rac guanine nucleotide exchange factor 1)
- SRF (serum response factor)
